# regulation of fibroblast growth factor receptor signaling pathway

Organism: Danio rerio
Source: FishEnrichr library Phenotype GeneRIF
Set type: genes linked to the term through PubMed papers that mention both

Genes (19):
- aldh1a2 (aldehyde dehydrogenase 1 family, member A2)
- bmp7a (bone morphogenetic protein 7a)
- bptf (bromodomain PHD finger transcription factor)
- cnot8 (CCR4-NOT transcription complex, subunit 8)
- dlc (deltaC)
- dld (deltaD)
- dusp6 (dual specificity phosphatase 6)
- fgf23 (fibroblast growth factor 23)
- fgf3 (fibroblast growth factor 3)
- fgf8a (fibroblast growth factor 8a)
- fgfr4 (fibroblast growth factor receptor 4)
- foxc1a (forkhead box C1a)
- hs3st1l2 (heparan sulfate (glucosamine) 3-O-sulfotransferase 1-like 2)
- hs3st3l (heparan sulfate (glucosamine) 3-O-sulfotransferase 3-like)
- lef1 (lymphoid enhancer binding factor 1)
- scube3 (signal peptide, CUB domain, EGF-like 3)
- smad2 (SMAD family member 2)
- tfap2a (transcription factor AP-2 alpha)
- tgfb2 (transforming growth factor, beta 2)
